Schwann cell microvillus (GO:0097454)
Mus musculus, miEAA, GO Annotations indirect mature

microRNAs (4):
- mmu-miR-1912-3p
- mmu-miR-669f-3p
- mmu-miR-1192
- mmu-miR-495-3p
